# ECTODERMAL DYSPLASIA WITH FACIAL DYSMORPHISM AND ACRAL, OCULAR, AND BRAIN ANOMALIES

Organism: Homo sapiens
Source: Rat Genome Database disease ontology annotations
Evidence codes: IAGP association of genotype and phenotype

This disease is characterized by linear hypopigmentation and craniofacial asymmetry in association with ocular, dental, and acral anomalies.

Genes annotated directly (1):
- RHOA (ras homolog family member A): IAGP from ClinVar; IAGP from OMIM; IAGP from ClinVar PMID:20709748; 2 more

Identifier: DOID:9003047
Synonyms: Ectodermal dysplasia with facial dysmorphism and acral, ocular, and brain anomalies, somatic mosaic; EDFAOB; RHOA-RELATED DISORDER
Parent terms: is a ectodermal dysplasia; is a congenital nervous system abnormality; is a Hypopigmentation; is a Craniofacial Abnormalities
